Organism: Homo sapiens
Source: Harmonizome dataset HMDB Metabolites of Enzymes
Set type: metabolite
Association: protein-metabolite associations by manual literature curation
Measurement: association by literature curation

Genes (34):
APOE, PNPLA4, PNLIPRP1, MOGAT1, LIPA, MOGAT3, CD36, CPT1B, LIPF, MOGAT2, CES1, CETP, SLC27A1, LIPE, APOA4, APOA5, LIPC, CEL, DGAT2, APOC3, PNLIPRP2, APOA1, APOB, PNLIP, LPL,
LIPG, PLB1, MTTP, DGAT1, MGLL, PNPLA3, P4HB, CPT2, CPT1A

Gene set: TG(18:1(11Z)/20:2n6/18:3(6Z,9Z,12Z))
Link: http://www.hmdb.ca/metabolites/HMDB49436
